# specification of segmental identity, labial segment

Organism: Drosophila melanogaster
Source: Gene Ontology annotations
Aspect: biological process
Evidence codes: IMP mutant phenotype

The specification of the characteristic structures of the labial segment following establishment of segment boundaries. Identity is considered to be the aggregate of characteristics by which a structure is recognized.

Genes annotated directly (2):
- gt (giant): involved in, IMP PMID:18493063
- pb (proboscipedia): involved in, IMP PMID:11090137; IMP PMID:15680366

Identifier: GO:0007381
Parent terms: is a specification of segmental identity, head; part of posterior head segmentation
